Organism: Caenorhabditis elegans
Source: Gene Ontology annotations
Aspect: molecular function
Evidence codes: IBA biological aspect of ancestor

Genes annotated directly (2):
- F28C10.3: enables, IBA
- rskn-1: enables, IBA

GO term: ribosomal protein S6 kinase activity
Catalysis of the reaction: ribosomal protein S6 + ATP = ribosomal protein S6 phosphate + ATP.
Identifier: GO:0004711
Parent terms: is a protein serine/threonine kinase activity
